# Liver Transplant Rejection

Organism: Homo sapiens
Source: miEAA, HMDD precursor

microRNAs (3):
- hsa-mir-340
- hsa-mir-106b
- hsa-mir-18b
